Gene set: mitotic chromosome condensation (GO:0007076)
Species: Caenorhabditis elegans
Database: WormEnrichr library GO Biological Process AutoRIF Predicted zscore
Set type: genes predicted for the term from their co-expression with genes already linked to it

Genes (200):
brc-1, apr-1, ari-1.4, npp-8, C50F2.2, mes-4, npp-5, nasp-2, smc-3, hcp-4, spt-16, unc-59, nefr-1, pola-1, mlh-1, pold-1, rsa-2, sur-2, attf-2, F59E12.9, ssup-72, pig-1, wapl-1, pbrm-1, F10E9.3,
gln-6, swsn-4, dpl-1, citk-2, rae-1, capg-1, nyn-2, lsd-1, rha-1, unc-71, hcp-1, gfl-1, zen-4, efl-1, hcp-6, lin-35, cyb-1, sin-3, clsp-1, Y119C1A.1, brf-1, mbtr-1, smc-4, rfc-3, ppm-1.D,
ced-4, ekl-4, sftb-1, dscc-1, nop-1, psf-3, ced-9, rnr-1, nrd-1, pri-1, B0205.1, gei-6, hat-1, mcm-3, ccep-97, bmk-1, npp-10, sup-17, ndc-80, hira-1, smc-6, klp-19, athp-2, sumv-1, mcm-4,
isw-1, T19H12.2, T20F5.6, tim-1, mig-5, rga-3, wee-1.3, hcp-2, pcmd-1, ccr-4, vrk-1, rif-1.1, tba-1, icp-1, ubr-5, mcm-7, pcn-1, W03C9.2, htz-1, bub-3, Y48G1C.8, fcd-2, ani-1, hrpa-1, dsh-2,
xpo-1, npp-21, Y4C6B.1, ulp-2, T24D1.2, Y37E11AL.3, gon-4, rcor-1, cdt-2, C08F8.3, C49F5.6, bltp-2, sgo-1, ztf-8, swsn-2.2, smgl-2, tres-1, orc-1, T07F8.4, hrpf-2, lex-1, hsr-9, trcs-2, cyk-4, swsn-7,
him-1, mei-1, lin-65, F12F6.1, phf-10, mcm-10, aspm-1, nmy-2, ifet-1, pole-1, citk-1, cya-1, scc-3, spat-1, F13A7.14, gsox-1, spdl-1, mip-2, F46B6.5, lin-54, usp-48, scc-1, trul-1, act-2, evl-18,
snpc-4, F54D5.5, rad-51, chk-1, jhdm-1, dog-1, ung-1, D2030.8, orc-5, smrd-1, let-418, set-21, npp-14, mcd-1, skp-1, drsh-1, mrg-1, top-2, rpb-3, cdc-5L, wdr-5.3, zyg-12, crn-1, athp-1, hel-1,
sas-6, cdl-1, glp-1, pqn-59, emb-5, rtfo-1, gld-3, daf-18, dnsn-1, ctf-4, mcm-2, ergo-1, plk-1, orc-4, mis-12, npp-3, mre-11, hcf-1, dna-2, lin-53, kle-2, F40F8.11, tam-1, C50B6.3, swsn-6
